# mitral valve prolapse

Organism: Homo sapiens
Source: Harmonizome dataset HPO Gene-Disease Associations
Set type: phenotype
Association: gene-phenotype associations by mapping disease genes to disease phenotypes
Measurement: association by data aggregation

A mitral valve disease where one or both of the cusps of the mitral valve bulge or collapse backward in the left atrium during systole. (Human Disease Ontology, DOID_988)

Genes (28):
- ABCC6 (ATP binding cassette subfamily C member 6)
- B3GAT3 (beta-1,3-glucuronyltransferase 3)
- BCOR (BCL6 corepressor)
- CBS (cystathionine beta-synthase)
- COL1A1 (collagen type I alpha 1 chain)
- COL1A2 (collagen type I alpha 2 chain)
- COL2A1 (collagen type II alpha 1 chain)
- COL3A1 (collagen type III alpha 1 chain)
- COL5A1 (collagen type V alpha 1 chain)
- COL5A2 (collagen type V alpha 2 chain)
- FBN1 (fibrillin 1)
- FBN2 (fibrillin 2)
- FLNA (filamin A)
- FMR1 (fragile X messenger ribonucleoprotein 1)
- HRAS (HRas proto-oncogene, GTPase)
- KRAS (KRas proto-oncogene, GTPase)
- POLG (DNA polymerase gamma, catalytic subunit)
- SKI (SKI proto-oncogene)
- SLC29A3 (solute carrier family 29 member 3)
- SMAD3 (SMAD family member 3)
- SMAD4 (SMAD family member 4)
- TGFB2 (transforming growth factor beta 2)
- TGFBR1 (transforming growth factor beta receptor 1)
- TGFBR2 (transforming growth factor beta receptor 2)
- TNXB (tenascin XB)
- VPS13B (vacuolar protein sorting 13 homolog B)
- VWF (von Willebrand factor)
- ZNF469 (zinc finger protein 469)

Link: http://compbio.charite.de/hpoweb/showterm?id=HP:0001634
